# renal cell carcinoma

Organism: Caenorhabditis elegans
Source: Alliance of Genome Resources disease annotations
Evidence codes: IEA electronic annotation

A renal carcinoma that has material basis in the lining of the proximal convoluted renal tubule of the kidney.

Associated genes (122):
- aap-1 (SH2 domain-containing protein): marker via orthology, IEA based on PIK3R1 (Hsa)
- aha-1 (Aryl hydrocarbon receptor nuclear translocator homolog): implicated via orthology, IEA based on ARNT (Hsa)
- air-2 (Aurora/IPL1-related protein kinase 2): marker via orthology, IEA based on AURKA (Hsa)
- akt-1 (Serine/threonine-protein kinase akt-1): implicated via orthology, IEA based on AKT3 (Hsa) | marker via orthology, IEA based on AKT1 (Hsa)
- akt-2 (Serine/threonine-protein kinase akt-2): implicated via orthology, IEA based on AKT3 (Hsa) | marker via orthology, IEA based on AKT1 (Hsa)
- anmt-1 (Nicotinamide N-methyltransferase): marker via orthology, IEA based on NNMT (Hsa)
- anmt-3 (Nicotinamide N-methyltransferase-like): marker via orthology, IEA based on NNMT (Hsa)
- apr-1 (Adenomatous polyposis coli protein;Adenomatous polyposis coli protein-related protein 1): implicated via orthology, IEA based on APC (Hsa)
- arrd-6 (Arrestin C-terminal-like domain-containing protein): implicated via orthology, IEA based on Txnip (Rno)
- bir-1 (Chromosomal passenger complex protein bir-1): marker via orthology, IEA based on BIRC5 (Hsa)
- bir-2 (Baculoviral IAP repeat-containing protein bir-2): marker via orthology, IEA based on BIRC5 (Hsa)
- C24A3.4 (Alpha-methylacyl-CoA racemase): marker via orthology, IEA based on AMACR (Hsa)
- C36B7.2 (Protein kinase domain-containing protein): implicated via orthology, IEA based on CDK2 (Hsa)
- cah-5 (Putative carbonic anhydrase 5): implicated via orthology, IEA based on CA9 (Hsa) | marker via orthology, IEA based on CA9 (Hsa)
- cav-1 (Caveolin;Caveolin-1): marker via orthology, IEA based on CAV1 (Hsa)
- cav-2 (Caveolin-2): marker via orthology, IEA based on CAV1 (Hsa)
- cdc-14 (Tyrosine-protein phosphatase cdc-14): marker via orthology, IEA based on CDC14B (Hsa)
- cdk-4 (Cyclin-dependent kinase 4 homolog): marker via orthology, IEA based on CDK4 (Hsa)
- ced-3 (Cell death protein 3 subunit p17): marker via orthology, IEA based on CASP3 (Hsa)
- ced-9 (Apoptosis regulator ced-9): implicated via orthology, IEA based on BCL2 (Hsa) | marker via orthology, IEA based on BCL2 (Hsa); IEA based on BCL2L1 (Hsa)
- cki-1 (Cyclin-dependent kinase inhibitor 1): marker via orthology, IEA based on CDKN1B (Hsa)
- cki-2 (Cyclin-dependent kinase inhibitor domain-containing protein): marker via orthology, IEA based on CDKN1B (Hsa)
- cnp-2 (Calcineurin-interacting protein 2): marker via orthology, IEA based on MUC1 (Hsa)
- cri-2 (Putative metalloproteinase inhibitor tag-225): marker via orthology, IEA based on TIMP2 (Hsa), TIMP3 (Hsa), TIMP4 (Hsa); IEA based on TIMP1 (Hsa), TIMP2 (Hsa)
- cyb-1 (G2/mitotic-specific cyclin-B1): marker via orthology, IEA based on CCNB1 (Hsa)
- cyb-2.1 (G2/mitotic-specific cyclin-B): marker via orthology, IEA based on CCNB1 (Hsa)
- cyb-2.2 (Cyclin N-terminal domain-containing protein): marker via orthology, IEA based on CCNB1 (Hsa)
- cyd-1 (G1/S-specific cyclin-D): implicated via orthology, IEA based on CCND1 (Hsa) | marker via orthology, IEA based on CCND3 (Hsa)
- cye-1 (G1/S-specific cyclin-E): marker via orthology, IEA based on CCNE1 (Hsa)
- daf-18 (Phosphatidylinositol 3,4,5-trisphosphate 3-phosphatase and dual-specificity protein phosphatase daf-18): marker via orthology, IEA based on PTEN (Hsa); IEA based on PTEN (Hsa), Pten (Rno)
- daf-2 (Insulin-like receptor subunit beta;Protein kinase domain-containing protein;receptor protein-tyrosine kinase): marker via orthology, IEA based on INSR (Hsa), Igf1r (Rno)
- dbl-1 (Protein dbl-1): marker via orthology, IEA based on BMP4 (Hsa); IEA based on BMP6 (Hsa); IEA based on BMP7 (Hsa)
- egl-15 (Myoblast growth factor receptor egl-15;receptor protein-tyrosine kinase): marker via orthology, IEA based on FGFR1 (Hsa)
- egl-2 (Potassium voltage-gated channel protein eag): marker via orthology, IEA based on KCNH1 (Hsa)
- egl-9 (Hypoxia-inducible factor prolyl hydroxylase): implicated via orthology, IEA based on EGLN1 (Hsa), EGLN2 (Hsa), EGLN3 (Hsa)
- exc-14 (RING-type domain-containing protein): marker via orthology, IEA based on BIRC3 (Hsa)
- F11E6.8 (Protein kinase domain-containing protein;Serine-threonine/tyrosine-protein kinase catalytic domain-containing protein): implicated via orthology, IEA based on MET (Hsa)
- F49B2.6 (Aminopeptidase): marker via orthology, IEA based on LNPEP (Hsa)
- F56A4.3 (GST N-terminal domain-containing protein): marker via orthology, IEA based on GSTP1 (Hsa)
- F56A4.4 (GST N-terminal domain-containing protein): marker via orthology, IEA based on GSTP1 (Hsa)
- F59F5.3 (Protein kinase domain-containing protein): implicated via orthology, IEA based on CSF1R (Hsa), KIT (Hsa), PDGFRB (Hsa)
- flcn-1 (Folliculin;Folliculin DENN domain-containing protein;UDENN FLCN/SMCR8-type domain-containing protein): implicated via orthology, IEA based on FLCN (Hsa), Flcn (Rno)
- gsr-1 (Glutathione reductase, mitochondrial): marker via orthology, IEA based on GSR (Hsa)
- gst-1 (Glutathione S-transferase P): marker via orthology, IEA based on GSTP1 (Hsa)
- gst-10 (Glutathione S-transferase P 10;glutathione transferase): implicated via orthology, IEA based on GSTM1 (Hsa) | marker via orthology, IEA based on GSTP1 (Hsa)
- gst-23 (Glutathione S-transferase): implicated via orthology, IEA based on GSTM1 (Hsa) | marker via orthology, IEA based on GSTP1 (Hsa)
- gst-25 (Glutathione S-transferase): marker via orthology, IEA based on GSTP1 (Hsa)
- gst-41 (glutathione transferase): marker via orthology, IEA based on GSTP1 (Hsa)
- hif-1 (Hypoxia-inducible factor 1;PAS domain-containing protein): marker via orthology, IEA based on Epas1 (Rno); IEA based on HIF1A (Hsa)
- hlh-30 (Helix-loop-helix protein 30): implicated via orthology, IEA based on TFE3 (Hsa)
- hmp-1 (Alpha-catenin-like protein hmp-1;Vinculin): marker via orthology, IEA based on CTNNA1 (Hsa)
- hmp-2 (Armadillo/beta-catenin-like repeat protein;Beta-catenin-like protein hmp-2): marker via orthology, IEA based on CTNNB1 (Hsa) | implicated via orthology, IEA based on JUP (Hsa)
- jmjd-2 (Lysine-specific demethylase 4): implicated via orthology, IEA based on KDM4C (Hsa)
- jmjd-3.2 (JmjC domain-containing protein): marker via orthology, IEA based on KDM6A (Hsa), KDM6B (Hsa)
- jun-1 (BZIP domain-containing protein;Transcription factor jun-1): marker via orthology, IEA based on JUN (Hsa)
- K03B8.6 (uncharacterized protein): marker via orthology, IEA based on MMP9 (Hsa)
- let-23 (Receptor tyrosine-protein kinase let-23;receptor protein-tyrosine kinase): implicated via orthology, IEA based on ERBB2 (Hsa) | marker via orthology, IEA based on EGFR (Hsa), ERBB2 (Hsa), ERBB4 (Hsa)
- let-363 (Target of rapamycin homolog): marker via orthology, IEA based on MTOR (Hsa)
- let-60 (Ras protein let-60): marker via orthology, IEA based on KRAS (Hsa)
- let-756 (Protein let-756): marker via orthology, IEA based on FGF2 (Hsa)
- let-805 (Fibronectin type-III domain-containing protein;SHOCT domain-containing protein): marker via orthology, IEA based on FN1 (Hsa)
- lin-44 (Abnormal cell lineage protein 44): marker via orthology, IEA based on WNT11 (Hsa)
- manf-1 (Mesencephalic astrocyte-derived neurotrophic factor homolog): implicated via orthology, IEA based on MANF (Hsa)
- mek-2 (Dual specificity mitogen-activated protein kinase kinase mek-2): implicated via orthology, IEA based on MAP2K1 (Hsa)
- mlh-1 (DNA mismatch repair protein S5 domain-containing protein): marker via orthology, IEA based on MLH1 (Hsa)
- mpk-1 (Mitogen-activated protein kinase mpk-1): implicated via orthology, IEA based on MAPK1 (Hsa)
- msh-2 (DNA mismatch repair proteins mutS family domain-containing protein): marker via orthology, IEA based on MSH2 (Hsa)
- mthf-1 (putative methylenetetrahydrofolate reductase (NADPH)): implicated via orthology, IEA based on MTHFR (Hsa)
- ndk-1 (Nucleoside diphosphate kinase): marker via orthology, IEA based on NME1 (Hsa)
- nfm-1 (FERM domain-containing protein): implicated via orthology, IEA based on Nf2 (Mmu)
- nhr-2 (Nuclear hormone receptor family member nhr-2): implicated via orthology, IEA based on THRA (Hsa)
- nhr-209 (Nuclear hormone receptor family member nhr-209): implicated via orthology, IEA based on THRB (Hsa)
- ost-1 (Kazal-like domain-containing protein;SPARC): marker via orthology, IEA based on SPARC (Hsa)
- pak-1 (Serine/threonine-protein kinase pak-1): marker via orthology, IEA based on PAK1 (Hsa)
- pbrm-1 (Bromo domain-containing protein;HMG box domain-containing protein): implicated via orthology, IEA based on PBRM1 (Hsa)
- pbs-1 (Proteasome subunit beta): implicated via orthology, IEA based on PSMB9 (Hsa)
- pcn-1 (Proliferating cell nuclear antigen): marker via orthology, IEA based on PCNA (Hsa)
- pfas-1 (putative phosphoribosylformylglycinamidine synthase): marker via orthology, IEA based on PFAS (Hsa)
- pgp-1 (Multidrug resistance protein pgp-1): implicated via orthology, IEA based on ABCB1 (Hsa) | marker via orthology, IEA based on ABCB1 (Hsa)
- pgp-12 (P-GlycoProtein related): implicated via orthology, IEA based on ABCB1 (Hsa) | marker via orthology, IEA based on ABCB1 (Hsa)
- pgp-14 (P-glycoprotein 14): marker via orthology, IEA based on ABCB1 (Hsa) | implicated via orthology, IEA based on ABCB1 (Hsa)
- pgp-2 (ABC-type xenobiotic transporter): implicated via orthology, IEA based on ABCB1 (Hsa) | marker via orthology, IEA based on ABCB1 (Hsa)
- pgp-3 (Multidrug resistance protein pgp-3): marker via orthology, IEA based on ABCB1 (Hsa) | implicated via orthology, IEA based on ABCB1 (Hsa)
- pgp-4 (P-GlycoProtein related): marker via orthology, IEA based on ABCB1 (Hsa) | implicated via orthology, IEA based on ABCB1 (Hsa)
- pgp-5 (P-GlycoProtein related): implicated via orthology, IEA based on ABCB1 (Hsa) | marker via orthology, IEA based on ABCB1 (Hsa)
- pgp-6 (P-GlycoProtein related): implicated via orthology, IEA based on ABCB1 (Hsa) | marker via orthology, IEA based on ABCB1 (Hsa)
- pgp-7 (P-GlycoProtein related): implicated via orthology, IEA based on ABCB1 (Hsa) | marker via orthology, IEA based on ABCB1 (Hsa)
- pgp-8 (P-GlycoProtein related): implicated via orthology, IEA based on ABCB1 (Hsa) | marker via orthology, IEA based on ABCB1 (Hsa)
- pgp-9 (P-GlycoProtein related): implicated via orthology, IEA based on ABCB1 (Hsa) | marker via orthology, IEA based on ABCB1 (Hsa)
- pld-1 (Phospholipase): marker via orthology, IEA based on PLD2 (Hsa)
- ppat-1 (Amidophosphoribosyltransferase): marker via orthology, IEA based on Ppat (Rno)
- pyr-1 (Glutamine-dependent carbamoyl-phosphate synthase): marker via orthology, IEA based on Cad (Rno)
- rog-1 (IRS-type PTB domain-containing protein): marker via orthology, IEA based on FRS2 (Hsa)
- rsf-1 (Ras association domain-containing protein 1 homolog): implicated via orthology, IEA based on RASSF1 (Hsa)
- sfrp-1 (NTR domain-containing protein;Secreted frizzled-related protein 1;Secreted frizzled-related protein 5-like): marker via orthology, IEA based on SFRP1 (Hsa)
- skpt-1 (F-box domain-containing protein): marker via orthology, IEA based on SKP2 (Hsa)
- sma-2 (Dwarfin sma-2;MH2 domain-containing protein): marker via orthology, IEA based on SMAD2 (Hsa)
- sma-4 (Dwarfin sma-4;MH2 domain-containing protein): marker via orthology, IEA based on SMAD4 (Hsa)
- sta-1 (Signal transducer and activator of transcription 1): implicated via orthology, IEA based on STAT3 (Hsa) | marker via orthology, IEA based on STAT3 (Hsa)
- swsn-1 (SANT domain-containing protein;SWI/SNF complex subunit SMARCC2;SWIRM-assoc_1 domain-containing protein): marker via orthology, IEA based on SMARCC1 (Hsa)
- T15B7.1 (Fibrinogen C-terminal domain-containing protein): marker via orthology, IEA based on ANGPT1 (Hsa)
- tig-2 (TGF-beta family profile domain-containing protein): marker via orthology, IEA based on BMP7 (Hsa)
- timp-1 (NTR domain-containing protein): marker via orthology, IEA based on TIMP2 (Hsa)
- trt-1 (Telomerase reverse transcriptase): marker via orthology, IEA based on TERT (Hsa)
- utx-1 (JmjC domain-containing protein): marker via orthology, IEA based on KDM6A (Hsa), KDM6B (Hsa)
- vab-19 (ANK_REP_REGION domain-containing protein): marker via orthology, IEA based on KANK1 (Hsa)
- ver-1 (Protein ver-1): marker via orthology, IEA based on PDGFRA (Hsa); IEA based on FLT1 (Hsa)
- ver-3 (Tyrosine-protein kinase receptor ver-3): marker via orthology, IEA based on FLT1 (Hsa)
- ver-4 (Tyrosine-protein kinase receptor ver-4): marker via orthology, IEA based on FLT1 (Hsa)
- vhl-1 (von Hippel-Lindau tumor suppressor homolog): implicated via orthology, IEA based on VHL (Hsa)
- wht-1 (ABC transporter ATP-binding protein/permease wht-1): implicated via orthology, IEA based on ABCG2 (Hsa)
- wht-2 (ABC transporter domain-containing protein): implicated via orthology, IEA based on ABCG2 (Hsa)
- wht-4 (ABC transporter domain-containing protein): implicated via orthology, IEA based on ABCG2 (Hsa)
- wht-5 (ABC transporter domain-containing protein): implicated via orthology, IEA based on ABCG2 (Hsa)
- wht-6 (ABC transporter domain-containing protein): implicated via orthology, IEA based on ABCG2 (Hsa)
- wht-8 (ABC transporter domain-containing protein): implicated via orthology, IEA based on ABCG2 (Hsa)
- Y45G12C.3 (GST N-terminal domain-containing protein): marker via orthology, IEA based on GSTP1 (Hsa)
- Y46B2A.3 (Fibrinogen C-terminal domain-containing protein): marker via orthology, IEA based on MUC1 (Hsa)
- Y82E9BR.3 (ATP synthase c subunit): implicated via orthology, IEA based on ATP5MC2 (Hsa)
- ZK892.4 (CaiB/baiF CoA-transferase family protein ZK892.4): marker via orthology, IEA based on AMACR (Hsa)
- zmp-5 (Peptidase metallopeptidase domain-containing protein): implicated via orthology, IEA based on MMP1 (Hsa); IEA based on MMP1 (Hsa), MMP3 (Hsa) | marker via orthology, IEA based on MMP2 (Hsa)
- zmp-6 (Peptidase metallopeptidase domain-containing protein): implicated via orthology, IEA based on MMP3 (Hsa)

Further genes annotated to more specific terms (19):
asb-1, asb-2, atp-3, cbp-1, ddr-2, elt-1, iscu-1, met-1, mys-2, nhl-2, pak-2, prcc-1, pvf-1, rsp-1, rsp-2, rsp-3, rsp-4, rsp-6, snfc-5

Identifier: DOID:4450
Synonyms: adenocarcinoma of kidney; chromophil renal cell carcinoma; Grawitz tumor; hypernephroid carcinoma; hypernephroid carcinomas; hypernephroma
Parent terms: is a adenocarcinoma; is a renal carcinoma
Child terms with annotated genes: hereditary renal cell carcinoma (1); papillary renal cell carcinoma (2); clear cell renal cell carcinoma (32)
